# alpha-N-acetylgalactosaminide alpha-2,6-sialyltransferase activity

Organism: Xenopus laevis
Source: Gene Ontology annotations
Aspect: molecular function
Evidence codes: IEA electronic annotation

Catalysis of the reaction: CMP-N-acetylneuraminate + glycano-(1->3)-(N-acetyl-alpha-D-galactosaminyl)-glycoprotein = CMP + glycano-[(2->6)-alpha-N-acetylneuraminyl]-(N-acetyl-D-galactosaminyl)-glycoprotein.

Genes annotated directly: enables, IEA (4):
st6galnac2.S abo2.L st6galnac2.L abo2.S

Identifier: GO:0001665
Parent terms: is a sialyltransferase activity
